microRNA set: CALR
Species: Homo sapiens
Database: miEAA, miRTarBase mature

microRNAs (112):
- hsa-miR-4525
- hsa-miR-6766-5p
- hsa-miR-8085
- hsa-miR-765
- hsa-miR-6894-5p
- hsa-miR-2278
- hsa-miR-1908-5p
- hsa-miR-1910-5p
- hsa-miR-6785-5p
- hsa-miR-1252-3p
- hsa-miR-486-3p
- hsa-miR-766-5p
- hsa-miR-1253
- hsa-miR-6852-5p
- hsa-miR-4749-5p
- hsa-miR-6716-3p
- hsa-miR-5010-5p
- hsa-miR-7110-5p
- hsa-miR-92a-2-5p
- hsa-miR-6889-5p
- hsa-miR-1207-5p
- hsa-miR-4756-5p
- hsa-miR-1275
- hsa-miR-4779
- hsa-miR-6848-5p
- hsa-miR-4472
- hsa-miR-203a-3p
- hsa-miR-7847-3p
- hsa-miR-1321
- hsa-miR-6870-5p
- hsa-miR-5698
- hsa-miR-4763-3p
- hsa-miR-149-5p
- hsa-miR-3646
- hsa-miR-7111-5p
- hsa-miR-412-3p
- hsa-miR-4488
- hsa-miR-342-3p
- hsa-miR-5197-3p
- hsa-miR-1245b-3p
- hsa-miR-216a-5p
- hsa-miR-3175
- hsa-miR-6721-5p
- hsa-miR-5192
- hsa-miR-4706
- hsa-miR-6787-5p
- hsa-miR-6752-5p
- hsa-miR-1266-5p
- hsa-miR-6722-3p
- hsa-miR-5194
- hsa-miR-1237-5p
- hsa-miR-4665-5p
- hsa-miR-6883-5p
- hsa-miR-665
- hsa-miR-4518
- hsa-miR-3179
- hsa-miR-6878-5p
- hsa-miR-122-5p
- hsa-miR-148a-5p
- hsa-miR-320a-3p
- hsa-miR-6783-3p
- hsa-miR-3664-3p
- hsa-miR-663a
- hsa-miR-6771-3p
- hsa-miR-7154-3p
- hsa-miR-6849-3p
- hsa-miR-6842-5p
- hsa-miR-6732-5p
- hsa-miR-6742-3p
- hsa-miR-423-3p
- hsa-miR-4476
- hsa-miR-4534
- hsa-miR-6782-5p
- hsa-miR-1343-3p
- hsa-miR-4697-5p
- hsa-miR-4428
- hsa-miR-6756-5p
- hsa-miR-6876-5p
- hsa-miR-6825-5p
- hsa-miR-3141
- hsa-miR-4693-3p
- hsa-miR-4447
- hsa-miR-1225-3p
- hsa-miR-16-5p
- hsa-miR-1909-3p
- hsa-miR-149-3p
- hsa-miR-6838-3p
- hsa-miR-3662
- hsa-miR-939-3p
- hsa-miR-3148
- hsa-miR-4723-5p
- hsa-miR-124-3p
- hsa-miR-4651
- hsa-miR-625-5p
- hsa-miR-1914-3p
- hsa-miR-4468
- hsa-miR-875-3p
- hsa-miR-6777-5p
- hsa-miR-5681a
- hsa-miR-6124
- hsa-miR-637
- hsa-miR-516a-5p
- hsa-miR-6783-5p
- hsa-miR-3116
- hsa-miR-1-3p
- hsa-miR-4533
- hsa-miR-608
- hsa-miR-6846-5p
- hsa-miR-4728-5p
- hsa-miR-6738-5p
- hsa-miR-6731-5p
- hsa-miR-4739
